# TADALAFIL

Organism: Homo sapiens
Source: Probes & Drugs

Targets (8):
- GPCPD1 (glycerophosphocholine phosphodiesterase 1): biochemical pActivity 8.01
- PDE4B (phosphodiesterase 4B): biochemical pActivity 5.04
- PDE5A (phosphodiesterase 5A): biochemical pActivity 8.92
- PDE7B (phosphodiesterase 7B): biochemical pActivity 4.13
- PDE11A (phosphodiesterase 11A): biochemical pActivity 8.0
- PDE10A (phosphodiesterase 10A): biochemical pActivity 4.72
- PDE4D (phosphodiesterase 4D): biochemical pActivity 4.72
- PDE1B (phosphodiesterase 1B): biochemical pActivity 4.3
